GO term: endoplasmic reticulum-plasma membrane contact site
Species: Candida parapsilosis CDC317
Database: Gene Ontology annotations
Description: A contact site between the endoplasmic reticulum membrane and the plasma membrane, structured by bridging complexes.
Identifier: GO:0140268
Synonyms: endoplasmic reticulum-plasma membrane contact junction; EPCS; ER-plasma membrane contact site; ER-PM contact site
Parent terms: is a organelle membrane contact site
Aspect: cellular component
Evidence codes: IEA electronic annotation

Genes annotated directly (1):
- CPAR2_208520 (uncharacterized protein): located in, IEA
